Organism: Homo sapiens
Source: Enrichr library Virus-Host PPI P-HIPSTer 2020
Set type: human proteins that interact, or are predicted to interact, with a virus or viral protein
Resource: http://phipster.org/

Genes (52):
PKM TREM2 TTN VSTM2B STAT1 CTLA4 GRB2 CD4 CD7 TRGV3 UBC HLA-DRA TPM4 TRBC1 STAT3 ATM VCAM1 EP300 CD101 SUMO1 CUL1 HAPLN1 TRBC2 IGSF9 CD8A
TUBB TRAC H2BC21 CD274 SIRPB2 B2M APOA1 JAML CD8B SCN2B UBD PIK3R1 THY1 SQSTM1 SIRPB1 FN1 CTNNB1 LILRB2 HLA-DMA IGSF8 APP LILRB1 Q6P2N6 BAG3 SRC
KIR3DS1 PFAS

Set: Influenza A virus (A/Northern Territory/60/1968(H3N2)) HA2 (gene: HA)
